# C2orf88

Organism: Homo sapiens
Source: miEAA, NPInter mature

microRNAs (27):
- hsa-miR-3200-3p
- hsa-miR-579-3p
- hsa-miR-581
- hsa-miR-185-3p
- hsa-miR-629-3p
- hsa-miR-16-1-3p
- hsa-miR-497-3p
- hsa-miR-1248
- hsa-miR-302c-3p
- hsa-miR-2116-3p
- hsa-miR-561-3p
- hsa-miR-100-3p
- hsa-miR-424-3p
- hsa-miR-335-3p
- hsa-miR-195-3p
- hsa-miR-493-3p
- hsa-miR-545-3p
- hsa-miR-125b-5p
- hsa-miR-15b-3p
- hsa-miR-9-3p
- hsa-miR-922
- hsa-miR-3144-3p
- hsa-miR-3151-5p
- hsa-miR-4312
- hsa-miR-15a-3p
- hsa-miR-548p
- hsa-miR-130a-3p
